Relations of Homo sapiens BASP1 in curated interaction databases, through Pathway Commons

BASP1 interacts with AAR2 (BioGRID) [PMID 28515276]; ACE2 (BioGRID) [PMID 34709727]; ACTB (IntAct/BioGRID) [PMID 26496610]; ACTC1 (BioGRID) [PMID 30890647]; ACTR2 (IntAct/BioGRID) [PMID 26496610]; AFAP1L2 (BioGRID) [PMID 35831314]; AFDN (BioGRID) [PMID 34079125]; AGTR1 (IntAct/BioGRID) [PMID 28298427]; AHCY (IntAct) [PMID 28877994]; AKAP1 (BioGRID) [PMID 34079125]; AKT3 (IntAct/BioGRID) [PMID 32707033]; ANLN (IntAct/BioGRID) [PMID 26496610, 31586073]; ANP32A (BioGRID) [PMID 24981860]; ANP32B (BioGRID) [PMID 24981860]; ANPEP (BioGRID) [PMID 34709727]; ANXA2 (BioGRID) [PMID 24981860]; ANXA5 (BioGRID) [PMID 24981860]; APEX1 (BioGRID) [PMID 28986522]; ARF6 (BioGRID) [PMID 34079125]; ARHGEF7 (BioGRID) [PMID 35831314]; ARL13B (BioGRID) [PMID 35844135]; ARL14 (BioGRID) [PMID 35844135]; ARMC12 (BioGRID) [PMID 30026490]; ARMC5 (BioGRID) [PMID 35687106]; ATF2 (IntAct/BioGRID) [PMID 22304920].
BASP1 interacts with ATP5F1A (BioGRID) [PMID 22939629, 35831314]; ATP5IF1 (BioGRID) [PMID 24981860]; ATP6AP2 (IntAct/BioGRID) [PMID 26496610]; ATXN1 (IntAct/BioGRID) [PMID 23275563]; AURKB (BioGRID) [PMID 31586073]; AXL (IntAct/BioGRID) [PMID 35384245]; B3GNT2 (BioGRID) [PMID 33961781]; BAP1 (BioGRID) [PMID 35446349]; BCKDK (IntAct/BioGRID) [PMID 32707033]; BMI1 (IntAct) [PMID 34316702]; C11orf52 (BioGRID) [PMID 34079125]; CALCOCO2 (BioGRID) [PMID 33545068]; CALM1 (BioGRID) [PMID 24981860]; CALM2 (BioGRID) [PMID 24981860]; CALM3 (BioGRID) [PMID 24981860]; CALR (BioGRID) [PMID 24981860]; CANX (IntAct/BioGRID) [PMID 29568061]; CAV1 (BioGRID) [PMID 34079125]; CCDC6 (BioGRID) [PMID 32062451]; CD274 (BioGRID) [PMID 32941674]; CDC42 (BioGRID) [PMID 31871319]; CDK5RAP2 (IntAct) [PMID 35709258]; CEBPD (IntAct/BioGRID) [PMID 30833792]; CEP63 (IntAct) [PMID 35709258]; CFTR (IntAct) [PMID 36012204].
BASP1 interacts with CHMP4B (BioGRID) [PMID 31586073]; CHMP4C (BioGRID) [PMID 31586073]; CKB (BioGRID) [PMID 24981860]; CNOT1 (BioGRID) [PMID 35831314]; COPS2 (BioGRID) [PMID 35831314]; COPS3 (BioGRID) [PMID 35831314]; COPS4 (BioGRID) [PMID 35831314]; COPS5 (IntAct/BioGRID) [PMID 18850735, 35831314]; COPS6 (BioGRID) [PMID 35831314]; COPS7B (BioGRID) [PMID 35831314]; CPSF6 (BioGRID) [PMID 35831314]; CRYZ (BioGRID) [PMID 22863883]; CTDSPL (IntAct/BioGRID) [PMID 27880917]; CTTN (IntAct) [PMID 28877994]; CXADR (BioGRID) [PMID 34079125]; DBN1 (IntAct/BioGRID) [PMID 26496610]; DCAF8 (BioGRID) [PMID 35831314]; DDR1 (IntAct) [PMID 22057045]; DDX39B (BioGRID) [PMID 24981860]; DICER1 (HPRD) [PMID 14749716]; DIRAS3 (BioGRID) [PMID 34079125]; DKC1 (BioGRID) [PMID 35831314]; DNAJC5 (BioGRID) [PMID 33957083]; DNAJC5B (BioGRID) [PMID 33957083]; DOCK7 (BioGRID) [PMID 35831314].
BASP1 interacts with DOT1L (BioGRID) [PMID 35850772]; DPYSL5 (BioGRID) [PMID 35831314]; DYNLL1 (BioGRID) [PMID 35831314]; ECT2 (BioGRID) [PMID 31586073]; EFTUD2 (BioGRID) [PMID 22939629, 28515276]; EGFR (IntAct/BioGRID) [PMID 34591612]; EIF6 (BioGRID) [PMID 24981860]; ELAVL1 (BioGRID) [PMID 19322201]; EMC1 (BioGRID) [PMID 27342126]; EMC2 (BioGRID) [PMID 27342126]; EPB41L2 (BioGRID) [PMID 35831314]; EPB41L4A (BioGRID) [PMID 34079125]; ESR2 (BioGRID) [PMID 29509190]; EZR (BioGRID) [PMID 34079125]; FDPS (BioGRID) [PMID 26344197]; FKBP3 (BioGRID) [PMID 24981860]; FKBP8 (BioGRID) [PMID 32877691]; FLNA (IntAct/BioGRID) [PMID 26496610]; FLNB (BioGRID) [PMID 26344197]; FLOT1 (BioGRID) [PMID 34079125]; FOXQ1 (IntAct/BioGRID) [PMID 35140242]; FTH1 (BioGRID) [PMID 35831314]; FTL (BioGRID) [PMID 35831314]; G3BP2 (BioGRID) [PMID 35831314]; GAD1 (BioGRID) [PMID 23376695].
BASP1 interacts with GAD2 (BioGRID) [PMID 23376695]; GCM1 (IntAct/BioGRID) [PMID 35140242]; GJA1 (BioGRID) [PMID 34079125]; GJD3 (BioGRID) [PMID 34079125]; GPS1 (BioGRID) [PMID 35831314]; GRB2 (BioGRID) [PMID 35831314]; GSK3B (IntAct/BioGRID) [PMID 32707033]; H2BC3 (BioGRID) [PMID 27248496]; H4C1 (BioGRID) [PMID 27248496]; H4C11 (BioGRID) [PMID 27248496]; H4C12 (BioGRID) [PMID 27248496]; H4C13 (BioGRID) [PMID 27248496]; H4C14 (BioGRID) [PMID 27248496]; H4C15 (BioGRID) [PMID 27248496]; H4C16 (BioGRID) [PMID 27248496]; H4C2 (BioGRID) [PMID 27248496]; H4C3 (BioGRID) [PMID 27248496]; H4C4 (BioGRID) [PMID 27248496]; H4C5 (BioGRID) [PMID 27248496]; H4C6 (BioGRID) [PMID 27248496]; H4C8 (BioGRID) [PMID 27248496]; H4C9 (BioGRID) [PMID 27248496]; HASPIN (IntAct/BioGRID) [PMID 32707033]; HDAC6 (BioGRID) [PMID 35676659]; HMG20A (BioGRID) [PMID 35831314].
BASP1 interacts with HMGN1 (BioGRID) [PMID 24981860]; HMGN5 (BioGRID) [PMID 26344197]; HNRNPF (BioGRID) [PMID 26344197]; HNRNPH1 (BioGRID) [PMID 26344197, 26760575]; HSP90AB1 (BioGRID) [PMID 35831314]; HSP90B1 (BioGRID) [PMID 24981860]; HSPA1L (BioGRID) [PMID 35831314]; HSPA5 (BioGRID) [PMID 22939629, 35831314]; HSPA6 (BioGRID) [PMID 35831314]; HSPE1 (BioGRID) [PMID 24981860]; HTT (IntAct) [PMID 17500595]; INPPL1 (BioGRID) [PMID 35271311]; IQGAP1 (IntAct/BioGRID) [PMID 26496610]; ISX (IntAct/BioGRID) [PMID 35140242]; KIF14 (BioGRID) [PMID 31586073]; KIF20A (BioGRID) [PMID 31586073]; KLK10 (BioGRID) [PMID 33961781]; KRAS (BioGRID) [PMID 34079125]; LAMP1 (IntAct/BioGRID) [PMID 29568061, 34079125]; LAMP2 (BioGRID) [PMID 34079125]; LAMP3 (BioGRID) [PMID 34079125]; LAMTOR1 (BioGRID) [PMID 34079125]; LCK (BioGRID) [PMID 34079125]; LHX6 (IntAct/BioGRID) [PMID 35140242]; LIMA1 (IntAct/BioGRID) [PMID 26496610].
BASP1 interacts with LITAF (IntAct) [PMID 32814053]; LMAN1 (BioGRID) [PMID 34079125]; LRCH3 (IntAct/BioGRID) [PMID 24255178]; LRRFIP2 (BioGRID) [PMID 35831314]; LYN (BioGRID) [PMID 34079125]; MAB21L2 (IntAct/BioGRID) [PMID 30833792]; MAP2K2 (IntAct/BioGRID) [PMID 32707033]; MAP3K21 (IntAct/BioGRID) [PMID 32707033]; MAP3K7 (IntAct/BioGRID) [PMID 32707033]; MAPT (IntAct) [PMID 26269332, 35063084]; MARCKS (BioGRID) [PMID 24981860, 34079125]; MDH2 (BioGRID) [PMID 24981860]; MIF (BioGRID) [PMID 24981860]; MMGT1 (BioGRID) [PMID 27342126]; MSX2 (BioGRID) [PMID 35356984]; MTMR4 (BioGRID) [PMID 25659891]; MYC (BioGRID) [PMID 35013218]; MYH9 (IntAct/BioGRID) [PMID 26496610, 35831314]; MYLK4 (IntAct/BioGRID) [PMID 32707033]; MYO18A (IntAct/BioGRID) [PMID 26496610]; MYO19 (IntAct/BioGRID) [PMID 26496610]; MYO1C (IntAct/BioGRID) [PMID 26496610]; NACA (BioGRID) [PMID 24981860]; NAPA (IntAct) [PMID 28877994]; NAPG (IntAct) [PMID 28877994].
BASP1 interacts with NCKIPSD (BioGRID) [PMID 35831314]; NDRG3 (BioGRID) [PMID 35831314]; NEDD4 (IntAct/BioGRID) [PMID 24981860]; NIFK (BioGRID) [PMID 35831314]; NIM1K (IntAct/BioGRID) [PMID 32707033]; NRP1 (BioGRID) [PMID 34709727]; NUCKS1 (BioGRID) [PMID 35831314]; NUDCD2 (BioGRID) [PMID 32665550]; OCIAD1 (BioGRID) [PMID 32877691]; OCLN (BioGRID) [PMID 34079125]; OR2C1 (BioGRID) [PMID 24981860]; OSBP (BioGRID) [PMID 35831314]; OTUD6B (BioGRID) [PMID 26344197]; PAN2 (BioGRID) [PMID 23398456]; PANX1 (BioGRID) [PMID 34079125]; PARK7 (BioGRID) [PMID 24981860]; PCM1 (BioGRID) [PMID 32062451]; PDIA3 (BioGRID) [PMID 24981860]; PDIA4 (BioGRID) [PMID 24981860]; PEBP1 (BioGRID) [PMID 24981860]; PFN1 (BioGRID) [PMID 24981860]; PGAM1 (BioGRID) [PMID 24981860]; PGK1 (BioGRID) [PMID 24981860]; PHGDH (IntAct) [PMID 28877994]; PHLPP1 (BioGRID) [PMID 33397691].
BASP1 interacts with PIH1D1 (BioGRID) [PMID 28515276]; PIM3 (IntAct/BioGRID) [PMID 32707033]; PKMYT1 (IntAct/BioGRID) [PMID 32707033]; PKN1 (BioGRID) [PMID 35831314]; PLAA (BioGRID) [PMID 26344197]; PLCG1 (BioGRID) [PMID 35831314]; PLEKHA7 (IntAct) [PMID 28877994]; POC5 (IntAct) [PMID 35709258]; PPIB (BioGRID) [PMID 24981860]; PPM1G (BioGRID) [PMID 35831314]; PPP1CB (IntAct/BioGRID) [PMID 26496610]; PRC1 (BioGRID) [PMID 31586073]; PRDX3 (BioGRID) [PMID 24981860]; PRKACA (BioGRID) [PMID 33957083]; PRKCSH (BioGRID) [PMID 24981860]; PRKCZ (IntAct/BioGRID) [PMID 32707033]; PRKD2 (IntAct/BioGRID) [PMID 32707033]; PRKN (BioGRID) [PMID 35256949]; PRPF8 (BioGRID) [PMID 35831314]; PSMC3 (BioGRID) [PMID 26344197]; PSMC6 (BioGRID) [PMID 26344197]; PSMD4 (BioGRID) [PMID 35831314]; PTMS (BioGRID) [PMID 24981860]; PTPRA (IntAct/BioGRID) [PMID 27880917, 32062451]; RAB11A (BioGRID) [PMID 34079125].
BASP1 interacts with RAB2A (BioGRID) [PMID 34079125]; RAB35 (BioGRID) [PMID 34079125]; RAB3B (BioGRID) [PMID 34079125]; RAB4A (BioGRID) [PMID 34079125]; RAB5A (BioGRID) [PMID 34079125]; RAB5C (BioGRID) [PMID 34079125]; RAB9A (IntAct/BioGRID) [PMID 29568061, 34079125]; RAC1 (BioGRID) [PMID 31871319]; RAC2 (BioGRID) [PMID 31871319]; RAC3 (BioGRID) [PMID 31871319]; RAD23A (BioGRID) [PMID 19013454]; RBM8A (BioGRID) [PMID 24981860]; RDX (BioGRID) [PMID 34079125]; RET (BioGRID) [PMID 32062451]; RHOA (BioGRID) [PMID 31871319]; RHOB (BioGRID) [PMID 31871319, 34079125]; RHOC (BioGRID) [PMID 31871319]; RHOD (BioGRID) [PMID 31871319]; RHOF (BioGRID) [PMID 31871319]; RHOG (BioGRID) [PMID 31871319]; RHOH (BioGRID) [PMID 31871319]; RHOJ (BioGRID) [PMID 31871319]; RHOQ (BioGRID) [PMID 31871319]; RHOU (BioGRID) [PMID 31871319]; RHOV (BioGRID) [PMID 31871319].
BASP1 interacts with RIPK3 (IntAct) [PMID 14743216]; RIPK4 (IntAct/BioGRID) [PMID 32707033]; RND1 (BioGRID) [PMID 31871319]; RND2 (BioGRID) [PMID 31871319]; RND3 (BioGRID) [PMID 31871319]; RNF123 (BioGRID) [PMID 29676528]; RNF38 (BioGRID) [PMID 35568845]; RPN1 (IntAct) [PMID 28877994]; RPRD1B (IntAct/BioGRID) [PMID 24981860, 28877994]; RPS28 (BioGRID) [PMID 24981860]; RPS6 (IntAct/BioGRID) [PMID 29568061]; RPS6KA1 (IntAct/BioGRID) [PMID 32707033]; RPSA (IntAct) [PMID 28877994]; RRBP1 (IntAct) [PMID 28877994]; RRP15 (BioGRID) [PMID 35831314]; RSPRY1 (IntAct) [PMID 28877994]; SAFB (IntAct) [PMID 28877994]; SAMD4A (IntAct/BioGRID) [PMID 30833792]; SDC4 (IntAct) [PMID 28877994]; SEC13 (IntAct) [PMID 28877994]; SEC23A (IntAct) [PMID 28877994]; SEC23B (IntAct) [PMID 28877994]; SEC24C (IntAct) [PMID 28877994]; SEH1L (IntAct) [PMID 28877994]; SEMA7A (IntAct) [PMID 28877994].
BASP1 interacts with SEPHS1 (IntAct) [PMID 28877994]; SEPTIN2 (IntAct) [PMID 28877994]; SEPTIN7 (IntAct) [PMID 28877994]; SERBP1 (BioGRID) [PMID 26344197]; SERPINB5 (BioGRID) [PMID 16049007]; SERPINH1 (IntAct) [PMID 28877994]; SET (IntAct) [PMID 28877994]; SETD1A (IntAct) [PMID 28877994]; SF1 (IntAct) [PMID 28877994]; SFPQ (IntAct) [PMID 28877994]; SFXN1 (IntAct/BioGRID) [PMID 29568061, 34079125]; SGF29 (IntAct) [PMID 28877994]; SGTA (IntAct) [PMID 28877994]; SH3GL1 (IntAct) [PMID 28877994]; SH3KBP1 (IntAct) [PMID 28877994]; SHKBP1 (IntAct) [PMID 28877994]; SIK2 (BioGRID) [PMID 33947818]; SIPA1L3 (IntAct) [PMID 28877994]; SLBP (IntAct) [PMID 28877994]; SLC25A41 (IntAct/BioGRID) [PMID 28514442, 33961781]; SMN1 (IntAct) [PMID 28877994]; SMN2 (IntAct) [PMID 28877994]; SMTN (IntAct) [PMID 28877994]; SNCA (BioGRID) [PMID 31686426]; SNRNP70 (IntAct) [PMID 28877994].
BASP1 interacts with SNW1 (IntAct) [PMID 28877994]; SNX9 (IntAct) [PMID 28877994]; SOD1 (IntAct/BioGRID) [PMID 24981860, 29128334]; SORBS1 (IntAct) [PMID 28877994]; SORBS2 (IntAct) [PMID 28877994]; SPINT1 (IntAct) [PMID 28877994]; SPTAN1 (IntAct) [PMID 28877994]; SPTBN1 (IntAct) [PMID 28877994]; SQSTM1 (IntAct) [PMID 28877994]; SRC (IntAct) [PMID 28877994]; SRRM2 (IntAct) [PMID 28877994]; SRRT (IntAct) [PMID 28877994]; SSR1 (IntAct) [PMID 28877994]; STAU1 (BioGRID) [PMID 36232890]; STMN1 (BioGRID) [PMID 24981860]; STOML2 (IntAct) [PMID 28877994]; STON2 (IntAct) [PMID 28877994]; STRIP1 (BioGRID) [PMID 35831314]; STX4 (BioGRID) [PMID 34079125]; STX6 (BioGRID) [PMID 34079125]; STX7 (BioGRID) [PMID 34079125]; SUMO2 (BioGRID) [PMID 24981860]; SYNCRIP (BioGRID) [PMID 35831314]; SYNPO (IntAct/BioGRID) [PMID 26496610]; TBCK (IntAct/BioGRID) [PMID 32707033].
BASP1 interacts with TBK1 (BioGRID) [PMID 37506885]; TGOLN2 (IntAct/BioGRID) [PMID 29568061]; TKT (BioGRID) [PMID 24981860]; TNIP2 (BioGRID) [PMID 27609421]; TPD52L1 (BioGRID) [PMID 35831314]; TPI1 (BioGRID) [PMID 24981860]; TRIB2 (IntAct/BioGRID) [PMID 32707033]; TRIM24 (IntAct/BioGRID) [PMID 24981860]; TRIM25 (IntAct) [PMID 22810585]; TRIM29 (BioGRID) [PMID 26381412]; TRIM37 (BioGRID) [PMID 33194618]; TRIM67 (BioGRID) [PMID 36215168]; TRNT1 (BioGRID) [PMID 22863883]; TWF1 (IntAct/BioGRID) [PMID 32707033]; UBB (BioGRID) [PMID 24981860]; UBXN1 (BioGRID) [PMID 22863883]; UPF2 (BioGRID) [PMID 35831314]; USP48 (BioGRID) [PMID 35831314]; VIM (BioGRID) [PMID 26344197]; VIRMA (BioGRID) [PMID 29507755]; VMP1 (IntAct/BioGRID) [PMID 30833792]; VSX1 (IntAct/BioGRID) [PMID 35140242]; WDR48 (BioGRID) [PMID 26344197]; WDR6 (BioGRID) [PMID 35831314]; WDR76 (BioGRID) [PMID 27248496].
BASP1 interacts with WDR77 (BioGRID) [PMID 35831314]; XPO1 (BioGRID) [PMID 26344197]; XRCC6 (BioGRID) [PMID 30585729]; YWHAB (BioGRID) [PMID 24981860]; YWHAH (BioGRID) [PMID 35831314]; ZBTB18 (IntAct) [PMID 35800763]; ZCCHC8 (BioGRID) [PMID 35831314]; ZDHHC5 (IntAct) [PMID 31402609]; ZFP36L2 (BioGRID) [PMID 29449217]; ZFPL1 (BioGRID) [PMID 34079125]; ZNF585A (BioGRID) [PMID 26496610].